Set: pyrophosphatase activity
Species: Homo sapiens
Database: Harmonizome dataset GO Molecular Function Annotations 2025
Description: Catalysis of the hydrolysis of a pyrophosphate bond between two phosphate groups, leaving one phosphate on each of the two fragments. (Gene Ontology, GO_0016462)
Link: http://amigo.geneontology.org/amigo/term/GO:0016462
Set type: molecular function
Association: gene-molecular function associations from curated gene annotations
Measurement: association by literature curation

Genes (60):
ABCE1, ACYP1, ACYP2, ADPRM, ALPL, ASMTL, CILP, CILP2, DCP2, DCPS, DCTPP1, DDX3X, DHX29, DHX9, DOLPP1, DXO, ENPP1, ENPP3, ENPP4, ENTPD1, ENTPD2, ENTPD3, ENTPD4, ENTPD6, ENTPD7,
ENTPD8, FHIT, FITM2, ITPA, LHPP, NTPCR, NUDT1, NUDT10, NUDT11, NUDT12, NUDT13, NUDT14, NUDT15, NUDT16, NUDT16L1, NUDT19, NUDT22, NUDT3, NUDT4, NUDT4B, NUDT5, NUDT6, NUDT7, NUDT9, PHOSPHO1,
PLPP1, PLPP4, PLPP5, PLPP6, PPA1, PPA2, PRUNE1, RNGTT, THTPA, TRPM2
